central nervous system cancer
Mus musculus, Alliance of Genome Resources disease annotations

A nervous system cancer that is located in the central nervous system.

Identifier: DOID:3620
Synonyms: CNS neoplasm; malignant neoplasm of central nervous system; malignant tumor of CNS
Parent terms: is a nervous system cancer; is a Central Nervous System Neoplasms
Child terms with annotated genes: brain cancer (366); central nervous system sarcoma (1); cranial nerve malignant neoplasm (2); meningioma (21); central nervous system hematologic cancer (4)
Further genes annotated only to more specific terms: 371
Evidence codes: IEA electronic annotation

Associated genes (9):
- Hes1 (hes family bHLH transcription factor 1): implicated via orthology, IEA based on dpn (Dme)
- Hes2 (hes family bHLH transcription factor 2): implicated via orthology, IEA based on E(spl)m8-HLH (Dme), E(spl)mγ-HLH (Dme)
- Hes3 (hes family bHLH transcription factor 3): implicated via orthology, IEA based on E(spl)mγ-HLH (Dme)
- Notch1 (notch 1): implicated via orthology, IEA based on N (Dme)
- Notch2 (notch 2): implicated via orthology, IEA based on N (Dme)
- Notch3 (notch 3): implicated via orthology, IEA based on N (Dme)
- Snai3 (snail family zinc finger 3): implicated via orthology, IEA based on wor (Dme)
- Xrcc1 (X-ray repair complementing 1): implicated via orthology, IEA based on XRCC1 (Hsa)
- Xrcc3 (X-ray repair complementing 3): implicated via orthology, IEA based on XRCC3 (Hsa)
